GO term: positive regulation of vesicle transport along microtubule
Species: Macaca mulatta
Database: Gene Ontology annotations
Description: Any process that activates or increases the frequency, rate or extent of vesicle transport along microtubule.
Identifier: GO:1901610
Synonyms: activation of microtubule-based vesicle localization; positive regulation of microtubule-based vesicle localization; up regulation of microtubule-based vesicle localization; up regulation of vesicle transport along microtubule; up-regulation of microtubule-based vesicle localization; up-regulation of vesicle transport along microtubule
Parent terms: is a positive regulation of intracellular transport; is a regulation of vesicle transport along microtubule
Regulates: positively regulates vesicle transport along microtubule
Child terms with annotated genes: positive regulation of anterograde synaptic vesicle transport (1)
Aspect: biological process
Evidence codes: IBA biological aspect of ancestor; IEA electronic annotation

Genes annotated directly (1):
- STK11 (serine/threonine kinase 11): involved in, IEA; IBA

Further genes annotated to more specific terms (1):
BORCS5
